Gene list: nuclear periphery (GO:0034399)
Species: Danio rerio
Database: FishEnrichr library GO Cellular Component 2018
Set type: genes annotated to a Gene Ontology cellular component

Genes (13):
- ipo4 (importin 4)
- znf703 (zinc finger protein 703)
- tnpo1 (transportin 1)
- snrnp40 (small nuclear ribonucleoprotein 40 (U5))
- anapc4 (anaphase promoting complex subunit 4)
- nup93 (nucleoporin 93)
- ipo5 (importin 5)
- xpot (exportin, tRNA (nuclear export receptor for tRNAs))
- kpnb1 (karyopherin subunit beta 1)
- tnpo2a (transportin 2a)
- blm (BLM RecQ like helicase)
- ebna1bp2 (EBNA1 binding protein 2)
- akap8l (A-kinase anchoring protein 8 like)
